Organism: Homo sapiens
Source: DSigDB
Evidence: approved drug, PubChem bioassay activity

Targets (13):
- ABCB1 (ATP binding cassette subfamily B member 1)
- CYP1A2 (cytochrome P450 family 1 subfamily A member 2)
- CYP2C19 (cytochrome P450 family 2 subfamily C member 19)
- CYP2C9 (cytochrome P450 family 2 subfamily C member 9)
- CYP2D6 (cytochrome P450 family 2 subfamily D member 6 (gene/pseudogene))
- CYP3A4 (cytochrome P450 family 3 subfamily A member 4)
- HCRTR1 (hypocretin receptor 1)
- MLLT3 (MLLT3 super elongation complex subunit)
- NFE2L2 (NFE2 like bZIP transcription factor 2): Potency 42.1632 uM
- PRMT1 (protein arginine methyltransferase 1)
- RORC (RAR related orphan receptor C): Potency 37.578 uM
- TDP1 (tyrosyl-DNA phosphodiesterase 1): Potency 16.3601 uM; Potency 20.5962 uM
- USP1 (ubiquitin specific peptidase 1): Potency 50.1187 uM

Compound: nitrofurantoin
